Organism: Homo sapiens
Source: miEAA, miRTarBase mature

microRNAs (2):
hsa-miR-615-3p, hsa-miR-193b-3p

microRNA set: TEDC2
